# metabolic dysfunction-associated steatohepatitis

Organism: Caenorhabditis elegans
Source: Alliance of Genome Resources disease annotations
Evidence codes: IEA electronic annotation

A metabolic dysfunction-associated steatotic liver disease characterized by the presence of inflammation with hepatocyte injury such as ballooning, with or without fibrosis.

Associated genes (50):
- C06E8.5 (Lipid-binding serum glycoprotein C-terminal domain-containing protein): marker via orthology, IEA based on Lbp (Rno)
- sod-1 (Superoxide dismutase): marker via orthology, IEA based on Sod1 (Rno)
- pdr-1 (E3 ubiquitin-protein ligase parkin;RBR-type E3 ubiquitin transferase;Ubiquitin-like domain-containing protein): marker via orthology, IEA based on Prkn (Rno)
- nhr-189 (Nuclear Hormone Receptor family): marker via orthology, IEA based on Nr1h4 (Rno)
- sphk-1 (Sphingosine kinase 1): implicated via orthology, IEA based on sphk2 (Dre)
- T19C3.5 (LBP/BPI/CETP family protein): marker via orthology, IEA based on Lbp (Rno)
- F59F5.3 (Protein kinase domain-containing protein): marker via orthology, IEA based on Pdgfrb (Rno)
- nhr-188 (Nuclear Hormone Receptor family): marker via orthology, IEA based on Nr1h4 (Rno)
- hsp-3 (Heat shock 70 kDa protein C): marker via orthology, IEA based on Hspa5 (Rno)
- cyp-44A1 (putative cytochrome P450 CYP44): marker via orthology, IEA based on CYP27A1 (Hsa)
- C05C9.1 (BPI2 domain-containing protein): marker via orthology, IEA based on Lbp (Rno)
- exc-14 (RING-type domain-containing protein): marker via orthology, IEA based on BIRC3 (Hsa)
- W03F9.4 (Choline/carnitine acyltransferase domain-containing protein): marker via orthology, IEA based on Cpt1a (Rno)
- hrdl-1 (E3 ubiquitin-protein ligase hrd-like protein 1): implicated via orthology, IEA based on Amfr (Mmu)
- hsp-4 (Endoplasmic reticulum chaperone BiP homolog;Heat shock 70 kDa protein D): marker via orthology, IEA based on Hspa5 (Rno)
- F01G10.10 (BPI2 domain-containing protein): marker via orthology, IEA based on Lbp (Rno)
- nhr-166 (Nuclear Hormone Receptor family): marker via orthology, IEA based on NR1H4 (Hsa)
- fat-6 (Delta(9)-fatty-acid desaturase fat-6): marker via orthology, IEA based on Scd (Rno)
- skn-1 (BZIP domain-containing protein;Protein skinhead-1): marker via orthology, IEA based on Nfe2l2 (Rno)
- sod-5 (Superoxide dismutase): marker via orthology, IEA based on Sod1 (Rno)
- T28F3.5 (acetyl-CoA carboxylase): marker via orthology, IEA based on Acaca (Rno)
- pink-1 (Serine/threonine-protein kinase pink-1, mitochondrial): marker via orthology, IEA based on Pink1 (Rno)
- nhr-159 (NR LBD domain-containing protein;Nuclear Hormone Receptor family): marker via orthology, IEA based on Nr1h4 (Rno)
- sod-2 (Superoxide dismutase): marker via orthology, IEA based on Sod2 (Rno) | implicated via orthology, IEA based on SOD2 (Hsa)
- mua-6 (Intermediate filament protein ifa-2): implicated via orthology, IEA based on Krt18 (Mmu)
- sbp-1 (Processed sterol regulatory element binding protein sbp-1): marker via orthology, IEA based on Srebf1 (Rno)
- paqr-1 (Adiponectin receptor protein 1;Progestin and adipoQ receptor-like protein 1): marker via orthology, IEA based on Adipor2 (Rno)
- octr-1 (G-protein coupled receptors family 1 profile domain-containing protein): marker via orthology, IEA based on ADRA2A (Hsa)
- sma-4 (Dwarfin sma-4;MH2 domain-containing protein): marker via orthology, IEA based on SMAD4 (Hsa)
- cpt-1 (carnitine O-palmitoyltransferase): marker via orthology, IEA based on Cpt1a (Rno)
- dct-1 (NIP3 homolog): marker via orthology, IEA based on Bnip3l (Rno)
- ser-1 (G-protein coupled receptors family 1 profile domain-containing protein): implicated via orthology, IEA based on HTR2B (Hsa)
- pck-1 (Phosphoenolpyruvate carboxykinase): marker via orthology, IEA based on Pck1 (Rno)
- paqr-2 (Adiponectin receptor protein): marker via orthology, IEA based on Adipor2 (Rno)
- pod-2 (acetyl-CoA carboxylase;biotin carboxylase): marker via orthology, IEA based on Acaca (Rno)
- tol-1 (TIR domain-containing protein): marker via orthology, IEA based on Tlr4 (Rno)
- sknr-1 (BZIP domain-containing protein): marker via orthology, IEA based on Nfe2l2 (Rno)
- mml-1 (BHLH domain-containing protein;Protein WBSCR14 homolog): marker via orthology, IEA based on Mlxipl (Rno)
- pck-2 (Phosphoenolpyruvate carboxykinase): marker via orthology, IEA based on Pck1 (Rno)
- fat-7 (Delta(9)-fatty-acid desaturase fat-7): marker via orthology, IEA based on Scd (Rno)
- atg-7 (Ubiquitin-like modifier-activating enzyme ATG7): marker via orthology, IEA based on Atg7 (Rno)
- cht-1 (putative endochitinase): marker via orthology, IEA based on Chit1 (Rno)
- nhr-221 (Nuclear Hormone Receptor family): marker via orthology, IEA based on NR1H4 (Hsa)
- lgg-3 (Ubiquitin-like protein atg-12): marker via orthology, IEA based on Atg12 (Rno)
- sod-3 (Superoxide dismutase): marker via orthology, IEA based on Sod2 (Rno) | implicated via orthology, IEA based on SOD2 (Hsa)
- atg-5 (Autophagy-related protein 5): marker via orthology, IEA based on Atg5 (Rno)
- nhr-253 (Nuclear Hormone Receptor family): marker via orthology, IEA based on NR1H4 (Hsa), Nr1h4 (Rno)
- unc-51 (Serine/threonine-protein kinase unc-51): marker via orthology, IEA based on Ulk1 (Rno)
- fat-5 (Delta(9)-fatty-acid desaturase fat-5): marker via orthology, IEA based on Scd (Rno)
- cri-2 (Putative metalloproteinase inhibitor tag-225): marker via orthology, IEA based on Timp1 (Rno)

Identifier: DOID:0080547
Synonyms: MASH; NASH; non-alcoholic steatohepatitis; nonalcoholic steatohepatitis
Parent terms: is a metabolic dysfunction-associated steatotic liver disease
